GO term: eukaryotic translation initiation factor 2 complex assembly
Species: Gallus gallus
Database: Gene Ontology annotations
Description: The aggregation, arrangement and bonding together of a set of components to form an eukaryotic translation initiation factor 2 complex.
Identifier: GO:1905143
Synonyms: eIF-2 assembly; eIF-2 formation; eIF2 assembly; eIF2 formation; eukaryotic translation initiation factor 2 complex formation
Parent terms: is a protein-containing complex assembly
Aspect: biological process
Evidence codes: IBA biological aspect of ancestor; IEA electronic annotation

Genes annotated directly (1):
- CDC123 (cell division cycle 123): involved in, IBA; IEA
